# PD226234

Organism: Homo sapiens
Source: Probes & Drugs

Targets (5):
- MAPT (microtubule associated protein tau): biochemical pActivity 4.65
- HTT (huntingtin): biochemical pActivity 4.9
- HPGD (15-hydroxyprostaglandin dehydrogenase): biochemical pActivity 4.45
- ALDH1A1 (aldehyde dehydrogenase 1 family member A1): biochemical pActivity 5.65
- KDM4E (lysine demethylase 4E): biochemical pActivity 4.55
